cysteine biosynthetic process from serine (GO:0006535)
Drosophila melanogaster, FlyEnrichr library GO Biological Process GeneRIF

Set type: genes linked to the term through PubMed papers that mention both

Genes (12):
- cer (crammer)
- CG3251 (uncharacterized protein)
- DJ-1alpha (DJ-1alpha)
- dj-1beta (dj-1beta)
- MKP-4 (MAPK Phosphatase 4)
- Orco (Odorant receptor co-receptor)
- otu (ovarian tumor)
- PGRP-SC1a (Peptidoglycan recognition protein SC1a)
- Pink1 (PTEN-induced putative kinase 1)
- Spn42Da (Serpin 42Da)
- spz (spatzle)
- wg (wingless)
